oral squamous cell carcinoma
Homo sapiens, Rat Genome Database disease ontology annotations

An oral cavity cancer that has material basis in squamous cells.

Identifier: DOID:0050866
Synonyms: mouth squamous cell carcinoma; OSCC
Parent terms: is a oral cavity cancer; is a Aerodigestive Tract Squamous Cell Carcinoma
Evidence codes: HDA high-throughput direct assay; HEP high-throughput expression pattern; IAGP association of genotype and phenotype; IDA direct assay; IEP expression pattern; IMP mutant phenotype; ISO sequence orthology

Genes annotated directly (102):
- FLT3 (fms related receptor tyrosine kinase 3): HDA PMID:32048621; IEP PMID:32048621
- BTK (Bruton tyrosine kinase): treatment, HEP PMID:33640903
- VEGFA (vascular endothelial growth factor A): HEP PMID:26044849
- SOX2 (SRY-box transcription factor 2): IEP PMID:30981761
- DOCK6 (dedicator of cytokinesis 6): disease progression, IEP PMID:34742001
- ARID2 (AT-rich interaction domain 2): disease progression, IEP PMID:31918270
- MTHFR (methylenetetrahydrofolate reductase): susceptibility, IAGP PMID:16365753
- BRINP2 (BMP/retinoic acid inducible neural specific 2): IAGP PMID:21334929
- DDR2 (discoidin domain receptor tyrosine kinase 2): severity, IDA PMID:29945346
- CYP24A1 (cytochrome P450 family 24 subfamily A member 1): susceptibility, IAGP PMID:22612324
- GSTM1 (glutathione S-transferase mu 1): IAGP PMID:14662415 | severity, IAGP PMID:22213390
- TNF (tumor necrosis factor): disease progression, ISO PMID:33411841
- BIRC3 (baculoviral IAP repeat containing 3): IEP PMID:20967871; IEP PMID:29286141 | ameliorates, IEP PMID:21952624 | disease progression, IEP PMID:23852810
- CDH1 (cadherin 1): disease progression, IEP PMID:26464646
- GSK3B (glycogen synthase kinase 3 beta): susceptibility, IAGP PMID:21393552
- CA12 (carbonic anhydrase 12): disease progression, HEP PMID:22172588
- CCL2 (C-C motif chemokine ligand 2): disease progression, ISO PMID:33411841 | susceptibility, IAGP PMID:21883707
- AXIN2 (axin 2): ameliorates, IMP PMID:33046030 | disease progression, IEP PMID:33046030 | susceptibility, IAGP PMID:21393552
- TET2 (tet methylcytosine dioxygenase 2): IEP PMID:24122999
- CYP2E1 (cytochrome P450 family 2 subfamily E member 1): IAGP PMID:22954124
- IL13RA2 (interleukin 13 receptor subunit alpha 2): IEP PMID:19065664
- MIR221 (microRNA 221): exacerbates, IDA PMID:21226887
- EFNB2 (ephrin B2): HEP PMID:26044849
- TP53 (tumor protein p53): IAGP PMID:27283772; ISO PMID:34111459
- CBX2 (chromobox 2): disease progression, IEP PMID:24885002
- FAT1 (FAT atypical cadherin 1): ISO PMID:30624777 | onset, IAGP PMID:28435450
- MIR31 (microRNA 31): treatment, IEP PMID:20233326
- ADA (adenosine deaminase): disease progression, IEP PMID:27221867
- KMT2D (lysine methyltransferase 2D): severity, IEP PMID:31660637
- MET (MET proto-oncogene, receptor tyrosine kinase): IEP PMID:20662906
- RELA (RELA proto-oncogene, NF-kB subunit): IEP PMID:34111459
- MIR20A (microRNA 20a): IEP PMID:26781875
- ALDH1A1 (aldehyde dehydrogenase 1 family member A1): IEP PMID:30981761
- ANGPT1 (angiopoietin 1): HEP PMID:26044849
- CDC73 (cell division cycle 73): IEP PMID:24257751
- CYP1A1 (cytochrome P450 family 1 subfamily A member 1): IAGP PMID:22660220
- MIR155 (microRNA 155): IEP PMID:28413645; IEP PMID:29909906 | disease progression, IEP PMID:30194167
- IL6 (interleukin 6): disease progression, IEP PMID:24625449
- CAMK2N1 (calcium/calmodulin dependent protein kinase II inhibitor 1): IEP PMID:30205384
- SKP2 (S-phase kinase associated protein 2): IEP PMID:24743017
- FOSL2 (FOS like 2, AP-1 transcription factor subunit): IEP PMID:34111459
- NAIP (NLR family apoptosis inhibitory protein): IEP PMID:20967871
- MIR222 (microRNA 222): disease progression, IEP PMID:31841247 | exacerbates, IDA PMID:21226887
- ANGPT2 (angiopoietin 2): HEP PMID:26044849
- ERBB4 (erb-b2 receptor tyrosine kinase 4): disease progression, IEP PMID:14595263
- CHAF1B (chromatin assembly factor 1 subunit B): disease progression, IEP PMID:22882088
- GPX4 (glutathione peroxidase 4): disease progression, HEP PMID:28653098
- SERPINE1 (serpin family E member 1): disease progression, IEP PMID:24999729 | severity, IEP PMID:15878520
- GAPDH (glyceraldehyde-3-phosphate dehydrogenase): ISO PMID:27375172
- HES1 (hes family bHLH transcription factor 1): ISO PMID:30624777
- MIR187 (microRNA 187): IEP PMID:27542258
- DAXX (death domain associated protein): ameliorates, IMP PMID:26205068
- RAD21 (RAD21 cohesin complex component): exacerbates, IEP PMID:16416296
- CTNND1 (catenin delta 1): disease progression, IEP PMID:26464646
- CDKN1A (cyclin dependent kinase inhibitor 1A): IEP PMID:10873097 | disease progression, IEP PMID:15817070 | susceptibility, IAGP PMID:10873097
- TTR (transthyretin): IEP PMID:23784731
- IL10 (interleukin 10): susceptibility, IAGP PMID:28157558
- BCL2L1 (BCL2 like 1): IEP PMID:34111459
- EGFR (epidermal growth factor receptor): IEP PMID:11673832
- JUN (Jun proto-oncogene, AP-1 transcription factor subunit): IEP PMID:34111459
- EZH2 (enhancer of zeste 2 polycomb repressive complex 2 subunit): IEP PMID:21697275; IEP PMID:24122997 | susceptibility, IAGP PMID:26807327
- HP (haptoglobin): IEP PMID:29199150
- FGFR3 (fibroblast growth factor receptor 3): IAGP PMID:30563911
- ATM (ATM serine/threonine kinase): disease progression, IEP PMID:18288488; IEP PMID:29928356
- PLAU (plasminogen activator, urokinase): severity, IEP PMID:15878520
- DDR1 (discoidin domain receptor tyrosine kinase 1): IEP PMID:31253192
- AGAP2 (ArfGAP with GTPase domain, ankyrin repeat and PH domain 2): disease progression, IEP PMID:26464646
- CALR (calreticulin): HEP PMID:23375593 | exacerbates, IEP PMID:28599487
- NOTCH1 (notch receptor 1): ISO PMID:30624777
- CERS1 (ceramide synthase 1): exacerbates, ISO PMID:33753723
- MCPH1 (microcephalin 1): IEP PMID:23472065
- WNT11 (Wnt family member 11): susceptibility, IAGP PMID:21393552
- BARHL2 (BarH like homeobox 2): IDA PMID:27542258; IEP PMID:27542258
- PTEN (phosphatase and tensin homolog): disease progression, IEP PMID:33109573
- BHLHE41 (basic helix-loop-helix family member e41): treatment, IEP PMID:27602964
- SLC7A5 (solute carrier family 7 member 5): severity, IEP PMID:23801167
- ATP6V1C1 (ATPase H+ transporting V1 subunit C1): IEP PMID:26984774
- GPX1 (glutathione peroxidase 1): exacerbates, HEP PMID:28653098
- BIRC5 (baculoviral IAP repeat containing 5): IEP PMID:20967871
- ABL1 (ABL proto-oncogene 1, non-receptor tyrosine kinase): severity, IAGP PMID:16676365
- PECAM1 (platelet and endothelial cell adhesion molecule 1): HEP PMID:26044849
- TERT (telomerase reverse transcriptase): susceptibility, IAGP PMID:28025427
- CLPTM1L (CLPTM1 like): susceptibility, IAGP PMID:28025427
- MIR585 (microRNA 585): IEP PMID:21795477
- PTPN13 (protein tyrosine phosphatase non-receptor type 13): treatment, IEP PMID:21176871
- GSTP1 (glutathione S-transferase pi 1): IEP PMID:16982972
- ERBB2 (erb-b2 receptor tyrosine kinase 2): IEP PMID:11673832
- DNMT3B (DNA methyltransferase 3 beta): IMP PMID:24625449 | disease progression, IEP PMID:24625449
- PLCG1 (phospholipase C gamma 1): ameliorates, IEP PMID:25085076 | disease progression, IEP PMID:26464646
- PRDX2 (peroxiredoxin 2): IEP PMID:29199150
- BIRC2 (baculoviral IAP repeat containing 2): IEP PMID:20967871
- IL1B (interleukin 1 beta): disease progression, ISO PMID:33411841
- AXIN1 (axin 1): IEP PMID:21393552 | disease progression, IEP PMID:17143481
- ARPC1B (actin related protein 2/3 complex subunit 1B): severity, IEP PMID:26138391
- JUNB (JunB proto-oncogene, AP-1 transcription factor subunit): IEP PMID:28155253
- H2AX (H2A.X variant histone): disease progression, IEP PMID:29928356
- FGFR4 (fibroblast growth factor receptor 4): severity, IAGP PMID:20127014
- PTGIS (prostaglandin I2 synthase): IEP PMID:30532780
- CCR2 (C-C motif chemokine receptor 2): susceptibility, IAGP PMID:21883707
- AZGP1 (alpha-2-glycoprotein 1, zinc-binding): IEP PMID:29199150; IEP PMID:33564003
- BST2 (bone marrow stromal cell antigen 2): disease progression, IEP PMID:24706327
- IL2 (interleukin 2): IDA PMID:10389944

Shown not to apply (1):
- CDKN1A : no association, IAGP PMID:18251939
